Organism: Gallus gallus
Source: miEAA, miRBase Chromosomes mature

microRNAs (2):
gga-miR-12286-3p, gga-miR-12286-5p

microRNA set: AADN04000923.1
